PMC4607885-srep15293-s3.xls-T Vs C up-Unnamed 33
Homo sapiens, Enrichr library Rummagene signatures

Study: PMC4607885
Set type: gene sets mined from supplementary tables of open-access papers
Resource: https://rummagene.com/

Labelled up (103):
- ABHD11 (abhydrolase domain containing 11)
- AKIRIN2 (akirin 2)
- ALDH7A1 (aldehyde dehydrogenase 7 family member A1)
- ANKRD34A (ankyrin repeat domain 34A)
- ANKRD35 (ankyrin repeat domain 35)
- ARF1 (ARF GTPase 1)
- ARHGAP18 (Rho GTPase activating protein 18)
- ASAP1 (ArfGAP with SH3 domain, ankyrin repeat and PH domain 1)
- ATP6V0E2 (ATPase H+ transporting V0 subunit e2)
- ATXN1 (ataxin 1)
- AXDND1 (axonemal dynein light chain domain containing 1)
- BBS9 (Bardet-Biedl syndrome 9)
- C1RL (complement C1r subcomponent like)
- CACUL1 (CDK2 associated cullin domain 1)
- CAMSAP1 (calmodulin regulated spectrin associated protein 1)
- CCDC92 (coiled-coil domain containing 92)
- CD160 (CD160 molecule)
- CEL (carboxyl ester lipase)
- CKAP2 (cytoskeleton associated protein 2)
- COMMD10 (COMM domain containing 10)
- CPSF2 (cleavage and polyadenylation specific factor 2)
- DHTKD1 (dehydrogenase E1 and transketolase domain containing 1)
- DMTF1 (cyclin D binding myb like transcription factor 1)
- DMXL1 (Dmx like 1)
- EFCAB6 (EF-hand calcium binding domain 6)
- ELF3 (E74 like ETS transcription factor 3)
- ERCC6L2 (ERCC excision repair 6 like 2)
- EXT1 (exostosin glycosyltransferase 1)
- F11R (F11 receptor)
- FYB1 (FYN binding protein 1)
- GBE1 (1,4-alpha-glucan branching enzyme 1)
- GLI3 (GLI family zinc finger 3)
- GPHRA (golgi pH regulator A)
- GPHRB (golgi pH regulator B)
- GRHL2 (grainyhead like transcription factor 2)
- HAND2 (heart and neural crest derivatives expressed 2)
- HJV (hemojuvelin BMP co-receptor)
- HMGXB4 (HMG-box containing 4)
- HNRNPH1 (heterogeneous nuclear ribonucleoprotein H1)
- HOXA3 (homeobox A3)
- HOXD8 (homeobox D8)
- IL36G (interleukin 36 gamma)
- IRF6 (interferon regulatory factor 6)
- ITGA10 (integrin subunit alpha 10)
- ITPRIP (inositol 1,4,5-trisphosphate receptor interacting protein)
- ITSN2 (intersectin 2)
- JMJD4 (jumonji domain containing 4)
- KMT2E (lysine methyltransferase 2E (inactive))
- LCOR (ligand dependent nuclear receptor corepressor)
- LIX1L (limb and CNS expressed 1 like)
- LRRC37A (leucine rich repeat containing 37A)
- LRRC37A2 (leucine rich repeat containing 37 member A2)
- LRRC37A3 (leucine rich repeat containing 37 member A3)
- LRRC37B (leucine rich repeat containing 37B)
- MEI1 (meiotic double-stranded break formation protein 1)
- NF1 (neurofibromin 1)
- NOS1AP (nitric oxide synthase 1 adaptor protein)
- NPTN (neuroplastin)
- NRP2 (neuropilin 2)
- NUDT17 (nudix hydrolase 17)
- PDZK1 (PDZ domain containing 1)
- PDZK1P1 (PDZ domain containing 1 pseudogene 1)
- PEX11B (peroxisomal biogenesis factor 11 beta)
- PIAS3 (protein inhibitor of activated STAT 3)
- POLE3 (DNA polymerase epsilon 3, accessory subunit)
- POLR3C (RNA polymerase III subunit C)
- POLR3GL (RNA polymerase III subunit GL)
- PRKAG2 (protein kinase AMP-activated non-catalytic subunit gamma 2)
- PRSS38 (serine protease 38)
- PSMD5 (proteasome 26S subunit, non-ATPase 5)
- RASAL2 (RAS protein activator like 2)
- RBBP8 (RB binding protein 8, endonuclease)
- RELL1 (RELT like 1)
- RNF115 (ring finger protein 115)
- RUMY1 (regulator of UNG2 and MKLN1 interacting yippee protein 1)
- RUMY2 (RUMY family member 2)
- RUMY3 (RUMY family member 3)
- RUMY4 (RUMY family member 4)
- SCAI (suppressor of cancer cell invasion)
- SGCZ (sarcoglycan zeta)
- SLC39A10 (solute carrier family 39 member 10)
- SLC44A1 (solute carrier family 44 member 1)
- SLC4A4 (solute carrier family 4 member 4)
- SNAP47 (synaptosome associated protein 47)
- SVIL (supervillin)
- TBC1D2 (TBC1 domain family member 2)
- TFDP2 (transcription factor Dp-2)
- TINAGL1 (tubulointerstitial nephritis antigen like 1)
- TMEM245 (transmembrane protein 245)
- TOP3A (DNA topoisomerase III alpha)
- TRA2A (transformer 2 alpha homolog)
- TSKU (tsukushi, small leucine rich proteoglycan)
- TSTD1 (thiosulfate sulfurtransferase like domain containing 1)
- TXNIP (thioredoxin interacting protein)
- URGCP (upregulator of cell proliferation)
- USF2 (upstream transcription factor 2, c-fos interacting)
- WNT3A (Wnt family member 3A)
- WNT9A (Wnt family member 9A)
- XPO1 (exportin 1)
- ZBTB17 (zinc finger and BTB domain containing 17)
- ZBTB7C (zinc finger and BTB domain containing 7C)
- ZNF652 (zinc finger protein 652)
- ZNF664 (zinc finger protein 664)
